Gene set: PRKD1
Species: Homo sapiens
Database: Harmonizome dataset Pathway Commons Protein-Protein Interactions
Description: protein kinase D1. PRKD1 is a serine/threonine kinase that regulates a variety of cellular functions, including membrane receptor signaling, transport at the Golgi, protection from oxidative stress at the mitochondria, gene transcription, and regulation of cell shape, motility, and adhesion (summary by Eiseler et al., 2009 [PubMed 19329994]).[supplied by OMIM, Nov 2010] (NCBI Entrez Gene Database, 5587)
Link: http://www.ncbi.nlm.nih.gov/gene/5587
Set type: interacting protein
Association: protein-protein associations from low-throughput or high-throughput protein-protein interaction data
Measurement: association by data aggregation

Genes (193):
ABL1, ADAP1, AHCY, AKAP13, AKT1, ALDOA, ARAF, ARF3, ARFIP1, ATP5F1A, BAD, BRAF, BTK, C1QBP, CACNA1C, CACYBP, CANX, CBR1, CCT2, CCT3, CCT4, CCT5, CCT6A, CCT8, CDH1,
CERT1, CFL1, CKB, CLTC, COPS2, COPS5, COPS7A, CREB1, CTNNB1, CTTN, DAB2IP, DDX1, DDX3X, DHX9, DLC1, EEF1A1, EEF1B2, EEF1D, EEF2, EGFR, EIF4A1, EIF5B, ENO1, EPAS1, EPRS1,
ERBB2, ERBB3, ERBB4, FASN, FUS, G3BP1, GAB1, GAB2, GAB3, GANAB, GAPDH, GDI2, GFM1, GRAP, GRB2, H1-2, H1-4, HDAC5, HDAC7, HNRNPA1, HNRNPK, HSP90AA1, HSP90AB1, HSP90B1, HSPA5,
HSPB1, IBTK, IGF1, IGF1R, IGF2BP2, ILF3, IQGAP1, IRS1, JUN, KIDINS220, LDHA, LDHB, MAP4K1, MAPK13, MAPK8, MAPK9, MARCKS, MARK2, MBP, MDH2, MT2A, MYBPC3, NAP1L4, NASP, NF1,
NONO, NUCLEOLIN, NUDC, OSBP, PABPC1, PAICS, PARP1, PDIA3, PDIA6, PEBP1, PEBP4, PFN1, PGAM1, PGK1, PHGDH, PI4KB, PIK3C2A, PIK3C2B, PIK3C3, PIK3CA, PIK3CB, PIK3CD, PIK3CG, PIK3R5, PIP4K2A,
PKM, PLA2G4A, PLCG1, PLCG2, PLD1, PLD2, PLS3, PPA1, PPP1R14A, PRDX6, PRKCA, PRKCD, PRKCE, PRKCH, PRKD3, PTRH2, RABEP1, RACK1, RAF1, RAN, RAP1A, RAPGEF1, RASA1, RASA2, RASA4,
RASA4B, RASAL2, RIN1, RPLP2, RPS14, RPS3, SERBP1, SFPQ, SHC1, SHC2, SHC3, SNAI1, SOS1, SOS2, SPHK1, SPHK2, SRC, SSH1, STAT1, STAT2, STAT3, STAT4, STAT5A, STAT5B, STAT6,
STIP1, SYK, TAF15, TAGLN2, TCAP, TFAP2A, TFG, TLR4, TLR5, TMPO, TP53, UBA1, UBC, XRCC6, YBX1, YWHAB, YWHAQ, YWHAZ
